SUMO binding
Homo sapiens, Harmonizome dataset GO Molecular Function Annotations 2023

Interacting selectively and non-covalently with the small ubiquitin-like protein SUMO. (Gene Ontology, GO_0032183)

Link: http://amigo.geneontology.org/amigo/term/GO:0032183
Set type: molecular function
Association: gene-molecular function associations from curated gene annotations
Measurement: association by literature curation

Genes (15):
- RNF111 (ring finger protein 111)
- SIMC1 (SUMO interacting motifs containing 1)
- HABP4 (hyaluronan binding protein 4)
- PELP1 (proline, glutamate and leucine rich protein 1)
- UBA2 (ubiquitin like modifier activating enzyme 2)
- CASP8AP2 (caspase 8 associated protein 2)
- GCNA (germ cell nuclear acidic peptidase)
- TDG (thymine DNA glycosylase)
- USPL1 (ubiquitin specific peptidase like 1)
- HERC2 (HECT and RLD domain containing E3 ubiquitin protein ligase 2)
- USP25 (ubiquitin specific peptidase 25)
- RNF4 (ring finger protein 4)
- CBX4 (chromobox 4)
- PML (PML nuclear body scaffold)
- SERBP1 (SERPINE1 mRNA binding protein 1)
